Organism: Xenopus tropicalis
Source: Alliance of Genome Resources disease annotations
Evidence codes: IEA electronic annotation

Associated genes (1):
- bcs1l (BCS1 homolog, ubiquinol-cytochrome c reductase complex chaperone): implicated via orthology, IEA based on BCS1 (Sce), BCS1L (Hsa), Bcs1l (Mmu)

Disease: GRACILE syndrome
A mitochondrial disorder characterized by fetal growth restriction, aminoaciduria, cholestasis, iron overload, lactocidosis, and early death that has material basis in homozygous or compound heterozygous mutation in the BCS1L gene on chromosome 2q35.
Identifier: DOID:0111455
Synonyms: Fellman disease; Fellman syndrome; Finnish lactic acidosis with hepatic hemosiderosis; Finnish Lethal Neonatal Metabolic Syndrome; FLNMS; growth delay-aminoaciduria-cholestasis-iron overload-lactic acidosis-early death syndrome
Parent terms: is a autosomal recessive disease; is a hemosiderosis; is a cholestasis; is a syndrome; is a lactic acidosis; is a mitochondrial metabolism disease; is a Renal Aminoacidurias; is a Fetal Growth Retardation
